# LHX2 (LIM homeobox 2)

Organism: Homo sapiens
Source: TransmiR v3, ChIP-seq

Level 1: binding at a predicted promoter (10):
- hsa-mir-12136
- hsa-mir-1243
- hsa-mir-3183
- hsa-mir-3605
- hsa-mir-3681
- hsa-mir-4263
- hsa-mir-4796
- hsa-mir-5189
- hsa-mir-568
- hsa-mir-8082
